Gene list: MP_DECREASED_CORNEA_STROMA_THICKNESS
Species: Mus musculus
Database: MSigDB 2026.2.Mm, Mammalian Phenotype Ontology
Description: reduced width of the lamellated connective tissue layer of the cornea
Exact source: MP:0003092

Members (10):
Col8a1, B3gnt7, Dpt, Col8a2, Tgfb2, Zfp469, Col5a2, Lum, Chst5, Lgr4
